microRNA: gga-miR-1646
Species: Gallus gallus
Database: miRDB v6.0
Method: targets predicted by MirTarget, scored from 50 to 100; a score above 80 is most likely real

Predicted targets, score 80 to 90 (42):
- ARL11 (ADP ribosylation factor like GTPase 11)
- BAK1 (BCL2 antagonist/killer 1)
- BDH1A (3-hydroxybutyrate dehydrogenase 1A)
- BRD8 (bromodomain containing 8)
- CCDC177 (coiled-coil domain containing 177)
- CDV3 (CDV3 homolog)
- CHPT1 (choline phosphotransferase 1)
- COL8A2 (collagen type VIII alpha 2 chain)
- CRTC1 (CREB regulated transcription coactivator 1)
- CSMD1 (CUB and Sushi multiple domains 1)
- CSNK1D (casein kinase 1 delta)
- CXCL12 (C-X-C motif chemokine ligand 12)
- DNAJC11 (DnaJ heat shock protein family (Hsp40) member C11)
- DPH3P1 (diphthamide biosynthesis 3 pseudogene 1)
- ELFN2 (extracellular leucine rich repeat and fibronectin type III domain containing 2)
- EPDR1 (ependymin related 1)
- FBXL3 (F-box and leucine rich repeat protein 3)
- GATA2 (GATA binding protein 2)
- INO80D (INO80 complex subunit D)
- KAZALD1 (Kazal type serine peptidase inhibitor domain 1)
- KDM2A (lysine (K)-specific demethylase 2A)
- LOC101748065 (myosin-5-like)
- LYPD6 (LY6/PLAUR domain containing 6)
- NGB (neuroglobin)
- NOS1 (nitric oxide synthase 1)
- NOXA1 (NADPH oxidase activator 1)
- NTRK2 (neurotrophic receptor tyrosine kinase 2)
- OSBPL6 (oxysterol binding protein like 6)
- PEX5 (peroxisomal biogenesis factor 5)
- PLA2G12B (phospholipase A2 group XIIB)
- RHOB (ras homolog family member B)
- RNF130 (ring finger protein 130)
- SALL3 (spalt like transcription factor 3)
- SLC13A4 (solute carrier family 13 member 4)
- SLC22A15L (solute carrier family 22 member 15-like)
- SLC7A11 (solute carrier family 7 member 11)
- SNX8 (sorting nexin 8)
- TCFL5 (transcription factor like 5)
- TSNAX (translin associated factor X)
- UBN1 (ubinuclein 1)
- VAC14 (Vac14, PIKFYVE complex component)
- ZDHHC23 (zinc finger DHHC-type containing 23)

Predicted targets, score 90 to 100 (8):
RNF10, CLCC1, COMMD5, RAB11FIP4, XKR6, MED20, PCASP2, MAP1LC3A

Transcript models since retired from RefSeq, score 80 or more (34):
- XM_015272625
- XM_015273685
- XM_015273686
- XM_015279752
- XM_015279914
- XM_015279932
- XM_015288026
- XM_015288333
- XM_015288338
- XM_015288343
- XM_015288348
- XM_015288349
- XM_015292337
- XM_015293077
- XM_015293079
- XM_015293356
- XM_015293357
- XM_015293358
- XM_015294344
- XM_015294649
- XM_015294650
- XM_015294651
- XM_015294652
- XM_015294654
- XM_015294656
- XM_015294657
- XM_015294659
- XM_015294660
- XM_015294874
- XM_015294875
- XM_015297072
- XM_015297413
- XM_015298876
- XM_015299973
